Organism: Homo sapiens
Source: ChEA3 tissue library, adipose
Content: genes co-expressed with the factor in samples of this tissue

Co-expressed genes (300):
PCP4, TMEM196, SPHKAP, CLDN8, SOSTDC1, NRK, EDN3, CHRDL2, LEUTX, SCGB2A2, GLUD1P9, RXFP2, MUCL1, SLC34A1, AQP2, DCD, ARHGAP40, PIEZO1P2, OBP2B, DRD5P2, SCGB1D2, RP11-310K10.1, PAH, SMOC2, HS3ST4,
SLC22A6, PIP, GALNT17, SPTLC1P3, NPHS2, USH1C, IGHV3-63, UGT1A9, AGXT2, IGLV3-22, CH17-224D4.2, RP1-200G19.1, AC005237.2, ATP6V0A4, IGSF3, IGLV3-1, RP13-198D9.4, SLC17A1, IGHJ2, WBP1LP3, SLC13A2, CH17-262H11.1, RP11-419N10.5, RP11-75A9.1, CYP11B1,
PAX2, IGKV1-16, CDH16, IGHM, MEAF6P1, RP11-447H19.2, FABP1, IGKV1D-8, STAC2, RBBP8NL, AC114783.1, FAM24A, USP17L24, USP17L25, USP17L26, LRRC26, SPATA31A5, RP11-342M3.2, SALL1P1, GSX1, NID1, AP002414.1, CTC-459F4.7, IGKV1D-37, IGLC2,
IGLV3-9, RAD23BP3, KRTAP10-8, INHBC, NAT8, FOXN1, SLITRK1, HABP2, OPN1MW, ACTL9, OR5BD1P, CBX1P5, PSMB11, SCRT1, TRBJ2-5, TRBJ2-6, SPMAP2, FAM90A27P, MTND5P31, ACTL6B, CNTNAP4, OTX1, AC226119.4, CCDC198, CACNA1B,
FOXB1, SPATA31A1, FAM131C, EPS8L3, IGHV4-34, AC079355.1, CAPN13, GOLGA8G, RP11-93K22.1, IGHV1OR15-4, RP11-361C13.1, SOHLH1, CREB3L3, SSX2, FIGLA, GPR148, KNCN, MTCO2P23, ZAN, ODF4, PLA2G2F, IGHV3OR16-12, MTCO1P21, FAM169BP, RP11-104H15.12,
KIR2DL5A, PROKR2, AC092933.4, FKBP4P7, SYT3, AC005102.1, RP11-794P6.2, RP11-599B13.9, IGHV3-30, CELF3, IGLJ2, TEX13B, CASP14, GM2AP1, LLNLR-304A6.2, SPCS2P3, SLC47A2, SCRT2, RP3-407E4.3, HCG19P, AC073072.1, ONECUT1, CHRNA4, KCNT1, USP17L14P,
MTND6P8, IL33R, IGKV1-5, B3GNT6, HSPE1P21, GOLGA6C, KRT16P4, IGHV3-22, GPR152, SLC6A11, TMEM174, FEV, AVPR1B, TRBV17, ATP6V0CP1, LY6G6C, CLSTN3, AC098592.7, TP53TG3E, PGLYRP2, CARMIL2, GAB4, MUC12, SLC22A8, KCNH4,
IGKV6-21, IGLV3-25, CRISP3, POM121L6P, AC026369.1, C10orf71, MTATP8P1, RSPO4, WDR72, KLK15, AQP6, NPTX2, MTCO3P35, GOLGA6L2, KRTAP10-3, TP53TG3HP, PCYT1B, SLC6A13, GNG13, MUC4, IGHV3-60, CRYAA, OR10P1, IGKV2-28, NPBWR2,
EPHA8, GARIN5B, FOXI2, SRRM1P3, NXF5, AGTR2, HTR6, MIOX, GRM4, VRTN, USP17L17, DAO, CGB7, APOC2, CHDH, THUMPD1P1, OR10C1, ACTL8, GRM2, GGT3P, RP13-644M16.5, GRID2IP, GPR179, CTD-2105E13.6, PLEKHS1,
SCGB2B2, ITGA10, OR7E11P, MUC2, ODAD1, IGHV1-69, RP11-395L14.13, ASCL1, GOLGA6L6, TEKTL1, PRAMEF27, KRT42P, MUC17, SLC17A3, SLC7A15P, MUC6, KRT126P, RP11-93M12.1, SEZ6L, LMTK3, GGT6, ST8SIA2, IGHV3-53, MED15P7, GOLGA6L1,
IGKV1D-39, SLC29A4P2, MTND6P14, ABC13-47488600E17.1, HTR3C, COL2A1, POU3F3, TEX28, GNAT1, TBC1D27P, MED15P9, SLC28A1, KCNJ9, BPIFA4P, PALM3, KLK14, NKAIN2, PRAMEF30P, JPH4, PROS1, MRE11P1, IGFN1, SMIM24, RP11-548K12.5, PRSS45P,
IGHJ3, KLK4, MKX, RP11-98J23.1, CRIPTO, SIAH3, SPDEF, NPAP1P4, FCAMR, TMPRSS6, RPL7AP61, ZDHHC22, CHODL, RP1L1, NGB, IGKV1-8, AC124944.4, PRNT, APOL4, MUC3A, IL10, KRT127P, DSC3, S100A7A, VWA3B

Transcription factor: FOXI1 (forkhead box I1)
